HCC1428
Homo sapiens, Harmonizome dataset CCLE Cell Line Gene Mutation Profiles

disease: adenocarcinoma (mammary gland primary) (Cell Line Ontology, CLO_0003637)

Set type: cell line
Association: gene-cell line associations by mutation of gene in cell line
Measurement: gene mutation by hybrid capture sequencing

Genes (71):
DFFA, TTN, MAP3K1, CLTCL1, SMURF1, ITPR2, BIRC6, AKAP12, EPHA6, PTPRD, TNK2, NCAM1, FN1, MAP4K1, GRIA3, AAK1, SMAD4, VEGFC, NIPBL, MLH1, NUP153, TFEB, ELAVL1, SCD5, FLT4,
PLK2, AKAP9, MAPK14, EHBP1, PRKG1, CIC, CEP43, MAP3K14, VPS13B, PRKDC, ELN, GRIK1, DST, ALPK2, FYN, CILK1, IRF4, PIP4K2A, DACH1, NUP214, MMP2, MYO3A, ADGRG4, ABL2, ITGB4,
ILK, ZNF608, MYH1, ALPK1, STK31, MAML3, NR1H2, RECQL4, ZFP69B, NPR1, AR, CHD5, MAP3K4, NCOA3, CACNB2, PDE4DIP, FLI1, ASPH, ETV1, WNK4, NFKB1
